Organism: Homo sapiens
Source: Enrichr library PFOCR Pathways 2023
Set type: genes read from a pathway figure of a published paper
Resource: https://pfocr.wikipathways.org/

Genes (20):
AR, MYH9, MRPS28, STMN3, RPL29, FMR1, ACTN3, NRG1, ACTN2, ITGB4, CRAT, RASA1, NF1, THY1, ARID1A, PPARGC1A, MRPS35, RPS27A, RPS3, NOTCH1

Gene set: PMC7767648 F4
Study: PMC7767648
